Eurypyga helias: curated Gene Ontology annotations
Source: UniProt-GOA
Evidence codes: ISS sequence or structural similarity

cell body (cellular component, GO:0044297)
- N326_05139 (Actin, aortic smooth muscle): located in, ISS (part of mesenchymal stem cell)

cell leading edge (cellular component, GO:0031252)
- N326_05228 (Cysteine and glycine-rich protein 1): located in, ISS

cytoplasm (cellular component, GO:0005737)
- N326_09755 (Aquaporin-5): located in, ISS (part of crypt of Lieberkuhn of jejunum)
- N326_05139: located in, ISS (part of mesenchymal stem cell)
- N326_05580 (Glucocorticoid receptor): located in, ISS
- N326_08037 (superoxide dismutase): located in, ISS (part of pigmented layer of retina; part of outer plexiform layer of retina; part of retinal ganglion cell; part of camera-type eye photoreceptor cell)
- N326_05228: located in, ISS

cytoskeleton (cellular component, GO:0005856)
- N326_05804 (Actin, cytoplasmic 1): located in, ISS

dense body (cellular component, GO:0097433)
- N326_05804: located in, ISS

extracellular region (cellular component, GO:0005576)
- N326_04568 (Ribosome receptor lysine/proline rich domain-containing protein): located in, ISS
- N326_02714 (Growth/differentiation factor 8): located in, ISS
- N326_05272 (Prolactin): located in, ISS

filopodium (cellular component, GO:0030175)
- N326_05139: located in, ISS (part of mesenchymal stem cell)

focal adhesion (cellular component, GO:0005925)
- N326_05804: located in, ISS
- N326_05228: located in, ISS

lamellipodium (cellular component, GO:0030027)
- N326_05139: located in, ISS (part of mesenchymal stem cell)

nucleus (cellular component, GO:0005634)
- N326_05580: located in, ISS
- N326_02594 (c-SKI SMAD4-binding domain-containing protein): located in, ISS
- N326_01805 (Actin-related protein 6): located in, ISS

perinuclear region of cytoplasm (cellular component, GO:0048471)
- N326_04568: located in, ISS

plasma membrane (cellular component, GO:0005886)
- N326_05804: located in, ISS
- N326_01819 (Protein kinase C alpha type): located in, ISS
- N326_04097 (G-protein coupled receptors family 1 profile domain-containing protein): located in, ISS

secretory granule (cellular component, GO:0030141)
- N326_04568: located in, ISS

stress fiber (cellular component, GO:0001725)
- N326_05228: located in, ISS

transcription regulator complex (cellular component, GO:0005667)
- N326_02594: part of, ISS

DNA geometric change (biological process, GO:0032392)
- N326_12929 (High mobility group protein B3): involved in, ISS
- N326_13109 (HMG box domain-containing protein): involved in, ISS

absorption of visible light (biological process, GO:0016038)
- N326_12884 (Rhodopsin): involved in, ISS

calcium-mediated signaling (biological process, GO:0019722)
- N326_04097: involved in, ISS

chondrocyte development (biological process, GO:0002063)
- N326_01657 (receptor protein serine/threonine kinase): involved in, ISS

endochondral bone morphogenesis (biological process, GO:0060350)
- N326_05247 (Bone morphogenetic protein receptor type-2): involved in, ISS
- N326_01657: involved in, ISS

epithelial to mesenchymal transition involved in endocardial cushion formation (biological process, GO:0003198)
- N326_04568: involved in, ISS

light absorption (biological process, GO:0016037)
- N326_12884: involved in, ISS

mesenchyme migration (biological process, GO:0090131)
- N326_05139: involved in, ISS

muscle cell proliferation (biological process, GO:0033002)
- N326_02714: involved in, ISS

negative regulation of DNA-templated transcription (biological process, GO:0045892)
- N326_02594: involved in, ISS

negative regulation of appetite (biological process, GO:0032099)
- N326_07474 (Glucagon / GIP / secretin / VIP family domain-containing protein): involved in, ISS

negative regulation of chondrocyte proliferation (biological process, GO:1902731)
- N326_01657: involved in, ISS

negative regulation of gene expression (biological process, GO:0010629)
- N326_02087 (Hepatocyte growth factor): involved in, ISS (occurs in skeletal muscle satellite cell); involved in, ISS

negative regulation of myoblast proliferation (biological process, GO:2000818)
- N326_02714: involved in, ISS

negative regulation of satellite cell differentiation (biological process, GO:1902725)
- N326_02714: involved in, ISS
- N326_02087: involved in, ISS

negative regulation of skeletal muscle satellite cell proliferation (biological process, GO:1902723)
- N326_02714: involved in, ISS

positive regulation of cartilage development (biological process, GO:0061036)
- N326_05247: involved in, ISS
- N326_01657: involved in, ISS

positive regulation of gene expression (biological process, GO:0010628)
- N326_05139: involved in, ISS (has input UniProtKB:E1C3A6)
- N326_02087: involved in, ISS (occurs in skeletal muscle satellite cell); involved in, ISS

positive regulation of protein phosphorylation (biological process, GO:0001934)
- N326_02087: involved in, ISS (occurs in skeletal muscle satellite cell)

positive regulation of skeletal muscle satellite cell proliferation (biological process, GO:1902724)
- N326_02087: involved in, ISS

proteoglycan biosynthetic process (biological process, GO:0030166)
- N326_05247: involved in, ISS
- N326_01657: involved in, ISS

response to growth hormone (biological process, GO:0060416)
- N326_06483 (Choline O-acetyltransferase): involved in, ISS (occurs in cholinergic neuron; occurs in spinal cord)

response to heat (biological process, GO:0009408)
- N326_05580: involved in, ISS

skeletal muscle satellite cell migration (biological process, GO:1902766)
- N326_03457 (Transforming protein RhoA): involved in, ISS

wound healing, spreading of cells (biological process, GO:0044319)
- N326_03457: involved in, ISS

DNA binding, bending (molecular function, GO:0008301)
- N326_12929: enables, ISS
- N326_13109: enables, ISS

DNA-binding transcription factor binding (molecular function, GO:0140297)
- N326_02594: enables, ISS

G protein-coupled receptor activity (molecular function, GO:0004930)
- N326_04097: enables, ISS

bubble DNA binding (molecular function, GO:0000405)
- N326_13109: enables, ISS

carbon monoxide binding (molecular function, GO:0070025)
- N326_08037: enables, ISS

choline O-acetyltransferase activity (molecular function, GO:0004102)
- N326_06483: enables, ISS

four-way junction DNA binding (molecular function, GO:0000400)
- N326_12929: enables, ISS
- N326_13109: enables, ISS

oxygen binding (molecular function, GO:0019825)
- N326_08037: enables, ISS

peptide hormone binding (molecular function, GO:0017046)
- N326_04097: enables, ISS

protein domain specific binding (molecular function, GO:0019904)
- N326_02594: enables, ISS

protein homodimerization activity (molecular function, GO:0042803)
- N326_02594: enables, ISS

sequence-specific DNA binding (molecular function, GO:0043565)
- N326_02594: enables, ISS

supercoiled DNA binding (molecular function, GO:0097100)
- N326_13109: enables, ISS

transmembrane signaling receptor activity (molecular function, GO:0004888)
- N326_04097: enables, ISS
